regulation of memory T cell differentiation
Bos taurus, Gene Ontology annotations

Any process that modulates the frequency, rate, or extent of memory T cell differentiation.

Identifier: GO:0043380
Synonyms: regulation of memory T lymphocyte differentiation; regulation of memory T-cell differentiation; regulation of memory T-lymphocyte differentiation
Parent terms: is a regulation of immune effector process; is a regulation of T cell differentiation; is a regulation of immune response
Regulates: regulates memory T cell differentiation
Child terms with annotated genes: positive regulation of memory T cell differentiation (3)
Aspect: biological process
Evidence codes: ISS sequence or structural similarity

Genes annotated directly (1):
- BCL6 (BCL6 transcription repressor): involved in, ISS PMID:15240675

Further genes annotated to more specific terms (3):
- IL23A (interleukin 23 subunit alpha)
- PCK1 (phosphoenolpyruvate carboxykinase 1)
- BOLA-DRA (major histocompatibility complex, class II, DR alpha)
